Gene set: cochlea morphogenesis
Species: Homo sapiens
Database: Harmonizome dataset GO Biological Process Annotations
Description: The process in which the cochlea is generated and organized. (Gene Ontology, GO_0090103)
Link: http://amigo.geneontology.org/amigo/term/GO:0090103
Set type: biological process
Association: gene-biological process associations from curated gene annotations
Measurement: association by literature curation

Genes (22):
CTHRC1, DVL1, DVL2, DVL3, EYA1, FRZB, FZD2, GLI2, GRHL3, HOXA1, HPN, PAX2, POU3F4, PTK7, RAC1, SIX1, SOX9, TBX1, TBX18, VANGL2, WNT5A, ZEB1
